microRNA set: Tlr4
Species: Mus musculus
Database: miEAA, NPInter mature

microRNAs (7):
- mmu-miR-124-3p
- mmu-miR-150-3p
- mmu-miR-181a-5p
- mmu-miR-181b-5p
- mmu-miR-181c-5p
- mmu-miR-181d-5p
- mmu-miR-543-3p
